Organism: Homo sapiens
Source: miEAA, miRTarBase mature

microRNAs (1):
hsa-miR-203a-3p

microRNA set: BANF1
